Disease: Diamond-Blackfan anemia 17
Species: Homo sapiens
Database: GenCC gene-disease validity submissions
Identifier: MONDO:0044310

Genes (1):
- RPS27 (ribosomal protein S27): limited (unknown, Labcorp Genetics (formerly Invitae)) PMID:25424902; limited (autosomal dominant, PanelApp Australia) PMID:25424902
